Respiratory electron transport
Rattus norvegicus, Reactome, Enrichment Map gene sets

Identifier: 10183825
Note: members projected from human orthologs

Genes (124):
Acad9, Coa3, Coq10a, Coq10b, Cox11, Cox14, Cox15, Cox16, Cox18, Cox20, Cox4i1, Cox4i2, Cox5a, Cox5b, Cox6a1, Cox6a2, Cox6b1, Cox6b2, Cox6c, Cox7a2, Cox7a2l, Cox7b, Cox7c, Cox8a, Cox8c,
Coxfa4, Cyc1, Cycs, Cycsl2, Cycsl3, Dmac1, Dmac2, Ecsit, Etfa, Etfb, Etfdh, Fxn, Got1, Got2, Hccs, Higd1c, Hscb, Hspa9, Iscu, LOC120101567, Lyrm2, Lyrm4, Lyrm7, Mdh1, Mdh2,
mt-Co1, mt-Co2, mt-Co3, mt-Cytb, mt-Nd1, mt-Nd2, mt-Nd3, mt-Nd4, mt-Nd5, mt-Nd6, Ndufa10, Ndufa11, Ndufa12, Ndufa13, Ndufa2, Ndufa3-ps3, Ndufa5, Ndufa6, Ndufa8, Ndufa9, Ndufab1, Ndufaf1, Ndufaf2, Ndufaf3, Ndufaf4,
Ndufaf5, Ndufaf6, Ndufb1, Ndufb10, Ndufb11, Ndufb2, Ndufb3, Ndufb4l5, Ndufb5, Ndufb6, Ndufb7, Ndufb8, Ndufc1, Ndufc2, Ndufs1, Ndufs2, Ndufs3, Ndufs4, Ndufs5, Ndufs6, Ndufs7, Ndufs8, Ndufv1, Ndufv2, Ndufv3,
Nfs1, Nubpl, Sco1, Sco2, Slc25a11, Slc25a12, Slc25a13, Slc25a18, Slc25a22, Smim20, Surf1, Timm21, Timmdc1, Tmem126b, Tmem177, Tmem186, Ttc19, Uqcr10, Uqcrb, Uqcrc1, Uqcrc2, Uqcrfs1, Uqcrh, Uqcrq
